cone-rod dystrophy 7
Homo sapiens, GenCC gene-disease validity submissions

Identifier: MONDO:0011355

Genes (1):
- RIMS1 (regulating synaptic membrane exocytosis 1): limited (autosomal dominant, Ambry Genetics); strong (autosomal dominant, Labcorp Genetics (formerly Invitae)) PMID:11797009 PMID:11797010; limited (autosomal dominant, G2P) PMID:12659814

Shown not to apply (1):
- RIMS1 : disputed evidence (autosomal dominant, Illumina) PMID:12659814 PMID:15066271
